Organism: Sus scrofa
Source: Gene Ontology annotations
Aspect: biological process
Evidence codes: IEA electronic annotation

Genes annotated directly (1):
- SCARB1 (scavenger receptor class B member 1): involved in, IEA

GO term: regulation of phosphatidylcholine catabolic process
Any process that modulates the rate, frequency or extent of phosphatidylcholine catabolism. Phosphatidylcholine catabolic processes are the chemical reactions and pathways resulting in the breakdown of phosphatidylcholines, any of a class of glycerophospholipids in which the phosphatidyl group is esterified to the hydroxyl group of choline.
Identifier: GO:0010899
Parent terms: is a regulation of phospholipid catabolic process; is a regulation of phosphatidylcholine metabolic process
Regulates: regulates phosphatidylcholine catabolic process
